ceratobranchial 2 cartilage
Danio rerio, Alliance of Genome Resources curated wild-type expression

Ceratobranchial cartilage that is bilaterally paired and articulates laterally with epibranchial 2 cartilage or bone.

Identifier: ZFA:0001517
Parent terms: is a ceratobranchial cartilage; part of pharyngeal arch 4 skeleton
Aspect: zebrafish anatomy

Genes expressed here (6):
- adarb1a (adenosine deaminase RNA specific B1a): (Larval:Protruding-mouth, RNA in situ) PMID:24818983
- brpf1 (bromodomain and PHD finger containing, 1): (Larval:Protruding-mouth, RNA in situ) PMID:26500251
- eif3ea (eukaryotic translation initiation factor 3, subunit E, a): (Larval:Day 4, immunohistochemistry) PMID:17895999
- gnav1 (guanine nucleotide binding protein (G protein) alpha v1): (Larval:Protruding-mouth, RNA in situ) PMID:38727814
- hdac4 (histone deacetylase 4): (Larval:Protruding-mouth, RNA in situ) PMID:30643696
- sox9a (SRY-box transcription factor 9a): (Larval:Protruding-mouth, RNA in situ) PMID:30424580
